# ZNF335 (zinc finger protein 335)

Organism: Homo sapiens
Source: ChEA3 tissue library, lymphatic
Content: genes co-expressed with the factor in samples of this tissue

Co-expressed genes (300):
C10orf95, RXFP1, TBC1D10A, ANKRD23, VILL, LPCAT4, RP1-130H16.18, AC008074.1, ILDR1, CCDC120, TJAP1, BRPF1, ACAP1, GFAP, ILKAP, HEXIM2, CNGB1, BCL2L12, CEP131, ADCY2, NFKB1, ASLP1, RUBCN, HELQ, GPR25,
ANKZF1, NUBP1, RP11-762I7.5, CADM4, PHF8, SMTNL1, RP11-383F6.1, TCEANC, OGDH, TFAP2E, GGT7, PIGG, ZNF143, RPS16, SAXO4, MOK, SKIC2, KLHL30, OR10AE1P, TNFRSF6B, RPS20P15, TMCO6, RNPC3, ZNF540, GS1-124K5.10,
FAM197Y6, CLDN20, AANAT, TCOF1, AMT, PSMD10P1, NUCLEOLINP1, CDAN1, UNC45B, RP11-829H16.5, CIDECP1, CRYGS, AC006195.2, RP11-114G11.3, HMGN1P36, TUBB4BP2, RP3-391O22.3, RBBP8P1, NONOP2, ARHGAP19-SLIT1, RP4-673D20.5, E2F3P1, CABLES2, SDHDP2, RP11-109M19.4,
LTV1P1, CTD-2623N2.3, TUBD1, AUP1, RP11-30L15.4, ZNF815P, RP11-684B2.3, RPS3P2, AC062016.2, MTNR1B, IFNA5, CYCSP32, RP11-142L1.3, MYL12BP2, KRT8P34, KLF3P1, RPL23AP35, NDUFA8P1, CTB-10G5.1, RPL26P35, RP11-573M3.3, RP5-1073F15.1, EIF2S2P5, GRIP1, FITM1,
OR52U1P, MKI67P1, RP11-545M17.2, TRAV16, TBX4, CTBP2P4, BNIP3P27, RP11-883G10.1, AP000662.9, IGKV1D-16, AC016894.1, MIPEPP1, RP11-322D14.1, MUTYH, RP11-417N10.5, RP11-544M22.3, POU5F1P6, FAM221B, RP11-96O20.4, RP11-378G13.2, AL590762.11, CTD-2349B8.1, TRAJ30, AP001258.5, RP11-807E13.2,
CTD-3116E22.6, RP11-491H9.4, TRAJ17, PRMT8, CARINH, GDPD4, KLHL12, RP3-468K18.6, PELI3, RP1-223H12.5, ART1, PXT1, STX8P1, CTC-512J12.7, TRAV8-2, RP11-428L21.2, TFAP4, GIT1, NECAP1, ZNF519P4, SUN3, AC013267.1, CYCSP55, RP1-37M3.8, RP11-708L7.9,
PAIP1P1, MTND3P1, ARFGEF2, CLN6, INSL3, CXXC1, FAM228A, GLYATL2, GAPDHP62, RP5-874C20.8, SNRPGP4, PIWIL2, UBE2CP2, RP11-212D19.5, ARPC4-TTLL3, RP5-837O21.2, NUDT6, AL355480.2, PABPN1L, RP11-29H23.5, CTBP2P6, AC010522.1, IGHV5-51, XPO6, RP11-428G5.7,
ACOXL, RP11-588L15.1, EPO, RP11-497J7.2, RP11-438J1.1, CD84, RBMY2FP, SLC18A1, KRABD3, RPL34P6, CTHRC1P1, SPMIP6, NRXN2, S100A9, INMT-MINDY4, P2RX3, CNOT3, GFI1B, TH, TRIM4, RP11-77K12.7, ENPP7P8, TRAJ4, ATP8B3, RP4-631H13.6,
RPS4XP14, DEFB124, RPL7AP10, CHST10, LHX4, HNRNPA1P3, MGAT4EP, RP11-296A16.1, MYL2, LYG1, CREB3, RP3-342P20.2, ARHGEF39, RP11-300D11.3, RP11-1109M24.14, MPPE1, RP11-146E13.5, ACRBP, NDUFB8P2, PPP1R3F, XAB2, RASGEF1C, AMPD1, CAPRIN2, IGLV8-61,
TUBB4A, TRAV5, AMBN, RGS14, ASIP, RP11-46H11.2, S100A6, DCP1B, FRMD7, PLSCR2, ARRDC5, FRMPD4, ZG16, RP11-730G20.2, RP11-668G10.2, MTND4P23, PABPC1P3, PARP6, RP11-406H23.5, XRCC1, AGGF1P8, SH3GL1P3, DNAI3, PSD, PTH2R,
BCLAF1P2, SGSM3, TRAV8-6, EBAG9P1, RP11-420K14.3, RP11-807C20.2, TDRD12, TRAJ8, UPF3AP3, RPL12P18, LMTK3, RP11-718B12.5, PANO1, PPM1D, ZNF365, NDE1, RP11-578F21.6, RP11-792A8.3, KRR1P1, MYL7, SH2D6, OFCC1, TRAV12-2, MCF2, RPS15AP10,
AL132640.1, P4HTM, ZMYM6, PGC, TMPPE, RPL28, SPAG4, SLN, TTLL4, RP11-423E7.1, FRAT1, FBXO48, UTP25, PAPOLG, HMGB1P14, RP11-314N13.10, REV1, SETP6, ZBTB21, AC011742.3, VRTN, KATNAL2, RP11-383J24.2, PRPH, IGSF9B
